Gene set: male gonad(WBbt:0006794)
Species: Caenorhabditis elegans
Database: WormEnrichr library Anatomic Associations WormBase 2018
Set type: genes associated with an anatomical structure

Genes (59):
apn-1, clec-197, cnb-1, exo-3, ins-31, ketn-1, mpz-3, msp-10, msp-113, msp-142, msp-152, msp-19, msp-24, msp-29, msp-3, msp-31, msp-32, msp-33, msp-36, msp-37, msp-38, msp-40, msp-41, msp-42, msp-45,
msp-46, msp-47, msp-48, msp-49, msp-50, msp-51, msp-52, msp-53, msp-54, msp-55, msp-56, msp-57, msp-58, msp-59, msp-60, msp-61, msp-62, msp-63, msp-64, msp-65, msp-70, msp-71, msp-72, msp-74, msp-76,
msp-77, msp-78, msp-79, msp-81, odc-1, pmr-1, smz-1, ssp-16, stam-1
